# UBP608

Organism: Homo sapiens
Source: Probes & Drugs

Targets (5):
- GPR35 (G protein-coupled receptor 35): cellular pActivity 4.96
- GRIN1 (glutamate ionotropic receptor NMDA type subunit 1): cellular pActivity 4.05
- GRIN2A (glutamate ionotropic receptor NMDA type subunit 2A): cellular pActivity 4.73
- GRIN2B (glutamate ionotropic receptor NMDA type subunit 2B): cellular pActivity 4.05
- GRIN2C (glutamate ionotropic receptor NMDA type subunit 2C): cellular pActivity 4.17
